# Muscle Hypertonia

Organism: Homo sapiens
Source: Harmonizome dataset CTD Gene-Disease Associations
Set type: disease
Association: gene-disease associations by manual literature curation
Measurement: association by literature curation

Genes (26):
OXT, KCNH2, PRL, CYP2D6, SLC22A2, EGR1, TAC1, DRD2, BDNF, FOS, BCL2, TH, CAT, CASP3, BAX, CRH, NPY, CREB1, TNF, GSK3B, CYP3A4, HTR2C, GAD1, DRD3, GRIN2A,
CES2

Link: http://ctdbase.org/detail.go?type=disease&acc=MESH:D009122
